CAMTA1 (calmodulin binding transcription activator 1)
Homo sapiens, ChEA3 tissue library, adipose

Content: genes co-expressed with the factor in samples of this tissue

Co-expressed genes (300):
PIN4, SEM1, LAMTOR5, CHMP2A, BLOC1S1, LSM3, UBA52, TOMM6, NEDD8, ATG3, ATP5PF, SMDT1, STX8, COX7A1, METTL5, GABARAPL2, DYNLL1, ATP5MG, EIF4EBP3, PFDN2, IFT43, PET100, NDUFA12, RPL30, UBL5,
POLR2J, NENF, NTAN1, COMMD7, CYSTM1, SOD1, COX6C, SNAPIN, RPS27, CKLF, TIMM10, MYL6, RPL36AL, PSMB6, CCDC12, ZCRB1, CZIB, SAP18, WASHC3, NDUFA1, TOMM7, NDUFB4, NDUFS4, EIF3K, RBX1,
IAH1, ZBED11, LSM6, RWDD1, MRPS21, CISD3, COMMD6, GTF2A2, DPY30, EDF1, TRMT112, USE1, IDNK, RBIS, PMVK, TMA7, DYNLRB1, NDUFA8, SVBP, SUPT4H1, MGST2, SRP14, ATP5PO, SNRPF, HINT2,
PFDN1, POMP, UBE2D2, GTF3A, COX6B1, CIB2, SURF1, NDUFS6, HSPE1, UQCRB, SUMO2, MRPL24, NELFE, FRG1, TUSC2, WDR83OS, DCTN3, UFC1, BANF1, KCMF1, BRK1, PARK7, TRAPPC3, ESD, SF3B6,
MRPL20, MANBAL, COX4I1, HIKESHI, COX17, NDUFB8, TRAPPC2L, ATP5ME, PDCD5, THOC7, NDUFC1, RP9, NDUFB9, PARL, C2orf76, POLR3GL, PTPMT1, UBE2Q1, BLVRA, VAMP5, RTRAF, POLE4, ANAPC15, MTIF3, DAD1,
FUNDC2, DHRS12, COX5A, HSD17B8, OST4, PPP1R7, RPL27, TAF10, MSRB2, UQCC5, RP11-178C3.1, MTHFS, CIAO2B, ATOX1, MICOS10, SNRPD3, SNU13, RNF130, TMEM14B, PSMG2, ATP5MK, OCEL1, TRIR, ING4, UBE2B,
PIGP, ACOT4, TMEM205, SAT2, VPS29, NDUFS3, NAA20, PSMB7, POLR2K, COPRS, ELOC, NDUFA6, SMIM20, UBE2E3, MAGOH, QDPR, RNF5, NDUFB3, DCTN6, PFDN5, NUBP1, UXT, PSMB4, TPRKB, UROD,
COXFA4, RPL11, DNAJC8, S100A13, ATP5F1E, NDUFB10, MT-ND3, CHCHD1, VCF2, ERH, TMEM60, CCDC107, TMEM126A, PSMA2, ATP5MC1, MFF, EBAG9, RP11-54D18.2, SNRPE, HDDC3, PSMC5, ACOT13, ATRAID, SSU72, ROM1,
AMZ2, RPS7, COX7A2, RPS25, TMEM219, FAM50A, PSMC3, SELENOW, POLR2I, NDUFA7, TMEM35B, FAM241B, MRPS28, GPN3, PNKD, LAMTOR4, RPL23, ATP6V1F, SARNP, TMEM11, RGCC, RPL41, OARD1, RNF167, CIB1,
SLC25A5, MRPL33, EIF2B4, HIGD2A, CDC26, PMM1, TMEM14C, CHMP4B, CKS1B, KRTCAP2, RPL37, TBCA, RPL35A, CSTA, C1orf54, SUMO1, AK2, ARF5, ATP5MC2, NGDN, CETN3, HDDC2, CFDP1, CNBP, PCMT1,
RPS13, NMB, EMC6, POMC, MCUR1, RPL35, RPL24, LAMTOR2, MRPL40, SCNM1, RNF181, NDUFA3, PNPLA4, FKBP2, GNG5, TPPP3, COPZ2, CSNK2B, NDUFA2, LYSET, ZNF541, RARRES2, PIH1D1, AC110615.1, RPS15A,
ATP6V0E1, RPL31, IFT25, SKP1, TTC1, PPIH, TMEM42, HORMAD2, MRPS15, S100B, EMC3, FAM120AOS, NAXE, MED10, SLC25A28, ISCU, TMEM18, GPX4, DTNBP1, MARCHF2, SSBP1, ISCA2, SMIM30, EMC7, RPS21
